# Prognathism mandibular

Organism: Homo sapiens
Source: Enrichr library Rare Diseases GeneRIF ARCHS4 Predictions
Set type: genes associated with a disease
Resource: https://www.ncbi.nlm.nih.gov/gene/about-generif

Genes (199):
DAB2, SETD7, SRPX2, SRPX, UTRN, COL1A1, PTGIS, CCN2, TNXB, BGN, CNOT12, FZD4, RPS6KA2, TNS2, COL4A2, SNX33, NFIX, LAMA2, LRRC32, MMP14, DENND5A, LTBP2, TNS1, ANGPTL2, EFEMP1,
PODN, ACSL1, NTN4, TRIOBP, DPT, NID2, PDLIM7, CDH5, ARHGEF17, TPM2, NDST1, VWF, COL6A2, C1S, MRC2, KLF9, ADAMTSL1, AFAP1, SPTBN1, PRRX1, CDH11, FOXO3, CLMP, PDGFRB, RBMS1,
CKAP4, MYO1C, PXDC1, EMILIN1, VGLL3, MXRA8, ADAMTS5, IL6ST, SKI, ITGBL1, KIRREL1, EVC, EPAS1, ECM2, KANK2, NEK7, HTRA1, H6PD, PTPRB, FBLN2, MMP2, SCARA5, COPZ2, SASH1, EHD2,
FBN1, COL16A1, SH3PXD2B, COL6A3, FERMT2, ABI3BP, CDC42BPB, TAGLN, FN1, IGFBP4, HTRA3, COL12A1, MAP4, FNDC3B, BMP1, MXRA7, CD93, CYBRD1, WDFY3, TLN1, LIMS2, MYL9, LTBP1, ARHGAP31, CD248,
MACF1, SPARC, TECPR2, MMRN2, JCAD, SLIT3, LATS2, ACVRL1, SAMD4A, MCAM, KIF13A, IRAG1, GASK1B, DDR2, NID1, LRP1, SELENON, ELN, NOTCH2, PALM2AKAP2, ISLR, BMPR2, SYNPO, EFEMP2, ITGA7,
SLC12A4, PXDN, CHRDL1, COL5A1, LAMB2, SSC5D, LAMC1, SH3PXD2A, FRMD6, ECE1, C1QTNF1, LAMA4, DCHS1, CRISPLD2, ROBO4, SMTN, AHNAK, ZBTB47, PARVA, COL15A1, CAVIN1, FMOD, ADH1B, ZCCHC24, ADGRA2,
TIMP2, SERPINH1, SNED1, HEG1, ABCA8, ADAMTS2, C1R, ZSWIM8, MFAP5, THBS1, MXRA5, TSPAN9, COL18A1, FSTL1, CLIC4, DYSF, PLAC9, DOCK6, NFATC4, DCN, VASN, MICAL2, COL1A2, PHLDB1, COL3A1,
CALHM5, CRIM1, ADAMTS7, LOXL1, MYLK, HSPB6, COL6A1, IGFBP7, CTIF, GAS6, FBLN5, TGFBR2, ENG, PLXND1, RCN3, LPAR1, MYH9, CALD1, COL5A2, MRAS, PCOLCE, CCDC80, ATP2B4, LAMB1
